Organism: Mus musculus (genes given as human orthologs)
Source: Harmonizome dataset MPO Gene-Phenotype Associations
Set type: phenotype
Association: gene-phenotype associations from phenotyping studies of knockout mice
Measurement: association by various assays depending on phenotype

Genes (495):
SYT5, CCKBR, ZIC2, CPEB1, PCLO, GJD2, DPYSL4, ASIC1, EN1, MYO5A, BDNF, SCN9A, NCF1, PRKAR1B, EFNA3, KCNQ2, HOMER1, HMGN1, GRID2IP, SPRED1, SYNPO, NCAN, DGKB, SNPH, GRIK3,
VDAC1, MAN2B1, TIMP2, HTR1F, KCNAB1, AP3D1, GRN, FABP7, KCNA2, SYN1, IQSEC1, ARPP21, STXBP1, RIN1, STX1A, LAMB2, ATF7, HMGN3, UCHL1, GRM8, PLPPR4, CLSTN3, VDR, UNC13C, NRTN,
LYNX1, STXBP5, PLAT, CREB1, FZR1, PRKN, CNTNAP4, LIMK1, ATRX, NTSR2, OPRL1, SYNGR1, PDLIM5, ADORA1, MADD, CHRNG, CALY, NRG1, CNIH2, FAM20C, NELL2, CALCB, CHRM3, ELMOD1, NLGN3,
MAPK9, RLN3, RAB3GAP1, TMOD2, GRM5, B3GAT1, SERPINE2, EHMT1, LEPR, SLC18A2, NRXN3, NEDD4, DAPK1, GNAI1, FYN, SLC17A8, HMGN5, CACNB4, GFAP, CADPS, MAPT, KCNMA1, DAGLA, ALDH3A2, VGF,
RGS14, GNAO1, SEZ6, GABRA2, SLC32A1, DPYSL5, EGR3, TNIK, CIB2, FOSB, GRIN2A, SHANK1, CHRM1, TRPC3, ADCYAP1R1, GPR37, NRXN1, KCNA1, ITPR1, GRIN3A, KSR1, DHCR7, EEF1A2, GRIA2, RUNX3,
SYN2, KALRN, RETREG3, SSTR2, KIDINS220, PLCB4, CHRNB1, ZDHHC8, PPP1R9B, CHRNA1, SYT1, GFRA1, SLC2A3, NRCAM, SSTR1, PTEN, SV2A, MBD1, CACNG8, HRH3, DOC2B, LAMA2, CD47, CHRNA2, UTRN,
ARF4, GABRA4, SLC7A10, MECOM, TRPM7, ADRA1D, SPTBN2, NPPC, GABRB2, ERBB4, IMPA2, ADARB1, ESR2, CHST10, GNB1L, MAT2A, RPS6KA5, CNR1, NRGN, SLC1A3, CLCN3, SLC17A7, ADD2, SEPTIN5, STON2,
CHRM5, DDC, PPP1R9A, NETO1, SLC8A2, STX1B, GARS1, FGF7, HTR1A, RYR3, NR2F6, CSPG5, SLC5A7, SLC6A3, GRK5, PARK7, SCT, LRRTM4, GABRQ, SYN3, S1PR2, TRIB2, MAPK8IP2, GABRA1, SCN8A,
GAD2, RAVER1, ADCY8, GABBR2, ATXN1, OPRM1, NTRK2, SYDE1, PCDH17, EIF4EBP2, CDH8, TSC2, EIF2AK4, FBXO11, GRIA1, CPLX1, TRIM3, RALBP1, AKAP5, AFG3L2, SYNGAP1, ATP1A2, GABRA5, UNC13A, RIMS1,
DCX, KCNA5, DVL1, PIP5K1C, CHRNA4, LPAR1, CHRNB2, AFM, KLK8, DGCR8, DLG2, GRIA3, CTNND2, ERC2, MAPK3, PTN, FZD3, NALCN, GABBR1, MMP3, NPC1, PTPRD, MAS1, ADCY1, BTBD9,
GRIN2B, GRM6, SST, DOC2A, HSPG2, CRMP1, ARHGEF9, SHANK2, GABRD, COL13A1, CACNA2D2, ICAM5, FMR1, GABRB3, CAMK4, TRPM1, DGKE, TAAR1, SEMA3E, NLGN1, CCK, PAX6, AKT1, NTSR1, CACNA1B,
CPEB3, GABRG2, CALB2, CDK5R1, USP14, NOS3, SYNJ1, BCAN, TYROBP, CACNA2D1, SNCA, BACE1, SMN1, CACNA1A, GRIK1, TRPV1, SNAP25, OPHN1, POMK, DNER, ASPA, APP, PINK1, ARC, SHC1,
MPI, PRKACB, SLC6A2, CTSC, PLCB1, GRM1, GIT1, SCN11A, SRR, EFNB3, CHAT, CHRNE, CADPS2, DNM1, PTGS2, PRKCG, GLRA1, AP3M2, ATAD1, PICK1, CACNA1H, PTGER2, APBA1, DRD2, CELF6,
KCND2, KCNJ6, CHRNA9, TAMALIN, VAMP2, AGRN, ATP1A3, GNAQ, DPP6, MUSK, CACNA1E, LGI1, RET, NPTN, CTNNB1, SLC6A5, SORCS3, INPP4A, CAMK2A, RAB3A, MECP2, BAIAP2, DACT1, KCNH3, BSN,
GAL, GDI1, SLC8A3, KCNJ9, DLG4, ADRA2A, TNFRSF1A, GRIK5, ATXN7, FXR2, DLGAP3, AFF2, S1PR4, PPM1G, GRM2, TNC, CD247, TBX1, LYPD1, PPP2R5D, FBXL20, ITPKA, GABRA3, GSK3B, GDNF,
RASGRF1, PPP1R1A, SLC17A6, MBP, PTPRE, SLC24A2, NRN1, AVPR1A, WASF1, SLC6A1, NR4A2, FGF22, WWC1, PFN2, DSCAML1, CHRNA7, CCR7, CHRM2, PRKCQ, NOVA2, OTOF, GLRA3, CHST3, GRIK2, CHRD,
PTPN4, IL1RAPL1, NRXN2, RPS6KA3, RARB, MMP9, DISC1, EPHA4, SLC18A3, CAMK2B, ST8SIA4, GRIN2C, LHX6, CACNG4, KCNIP3, NBEA, CTNNA2, NPAS4, CKMT1A, PREP, ITM2B, GRID2, SLC12A6, LRRC7, CHRM4,
VLDLR, DLG3, CACNG2, NOS1, SLC6A9, FOXP2, ADGRL1, SLITRK5, GRIA4, UBE3A, CD44, CBLN1, CACNA1C, CC2D1A, GLRA2, PAK3, CYBB, SRGAP3, VDAC3, ARHGEF6, PSAP, MAPK8IP3, CPLX2, CAMKK2, HTR2C,
MDK, GRIK4, PTPRZ1, DAO, TNFRSF1B, DNAJC5, LRP8, CAPRIN1, CYFIP2, RNF103, TRPC5, SETMAR, GRIN1, HCN2, GRM4, VPS54, KDM8, P2RX4, CHRNA3, CNGA2, MIB2, KCNN2, SP4, CA7, MGAT2,
EPS8, GAD1, IL6ST, SPR, ZDHHC17, THY1, SLC29A1, SCN1A, KIF17, MAPK8IP1, ENTPD1, SHANK3, GRM7, CACNB3, PRNP, RORA, FGF14, C1QA, SYT2, HDAC2

Gene list: abnormal synaptic transmission
An anomaly in the communication from a neuron to a target across a synapse. This is a four step process, comprising (i) synthesis and storage of neurotransmitters; (ii) neurotransmitter release; (iii) activation of postsynaptic receptors by the neurotransmitter; and (iv) inactivation of the neurotransmitter. Thus, this term is defined as an anomaly of neurotransmitter metabolic process. (Human Phenotype Ontology, HP_0012535)
Link: http://www.informatics.jax.org/searches/Phat.cgi?id=MP:0003635
